CAPESEROD
Homo sapiens, DGIdb

Targets (9):
- HTR7 (5-hydroxytryptamine receptor 7): agonist; GuideToPharmacology
- HTR1B (5-hydroxytryptamine receptor 1B): agonist; GuideToPharmacology
- HTR2B (5-hydroxytryptamine receptor 2B): agonist; GuideToPharmacology
- HTR2C (5-hydroxytryptamine receptor 2C): agonist; GuideToPharmacology
- HTR2A (5-hydroxytryptamine receptor 2A): agonist; GuideToPharmacology
- HTR1A (5-hydroxytryptamine receptor 1A): agonist; GuideToPharmacology
- HTR4 (5-hydroxytryptamine receptor 4): agonist; ChEMBL, GuideToPharmacology
- HTR1D (5-hydroxytryptamine receptor 1D): agonist; GuideToPharmacology
- HTR6 (5-hydroxytryptamine receptor 6): agonist; GuideToPharmacology
